# frontal pole, left, inferior aspect

Organism: Homo sapiens
Source: Harmonizome dataset Allen Brain Atlas Adult Human Brain Tissue Gene Expression Profiles
Set type: tissue
Association: gene-tissue associations by differential expression of gene across tissues
Measurement: gene expression by microarray

High expression (726):
ZBTB7C, SERPINB2, PUF60, CERS4, GAMT, PWP2, LOC100287590, SGTA, SHISA4, AMOTL2, BTBD19, CRB2, LMTK1, ZBTB17, C1QTNF6, ESS2, ZDHHC11, ABCA2, INF2, MAD1L1, SPPL3, KIF19, YPEL2, TP53TG5, MGC16025,
FCHO1, ALKBH2, IGSF8, EVI5L, DAPK2, KRT83, ARHGAP1, PIGV, PRR18, LARP6, LOC284600, TBC1D2, PNPLA7, TMEM53, CYP1A1, IPO13, PPP1R21, FTH1P14, DNAJB2, MYLIP, PDE6B, SHKBP1, PROX2, PLAC8L1, VWA1,
NPLOC4, LOC727916, IGSF23, LINC00320, SLC37A2, MATN1, SAPCD2, KNOP1, TTTY4B, ANAPC5, AOPEP, P2RX7, RAB33A, ADA, OPALIN, PSG7, LBX1, ADGRE2, CDH1, R3HCC1, GDE1, TYMS, A1BG, PXMP4, HACL2,
JAG2, LMF1, MYH7B, TANGO6, LOC100287728, MARCHF1, B3GNT9, PNPLA6, BIN1, RASAL1, LOC145783, OR4A47, ART3, LOC254028, RNF220, SLC38A12, CDK19, TRIP13, FAHD2B, SSH2, MAL, SEPTIN7, SUV39H1, FZR1, CNTN2,
CREB5, TRARG1, DYSF, GET4, CPNE2, FAM53B, MPV17L2, SEMA3B, GRHPR, TYMSOS, PIEZO2, RAPGEF3, CHMP2A, KRTAP1-4, KCNH8, GPATCH3, BORCS8-MEF2B, ADGRE5, PGLS, CTNS, CERCAM, ZBTB3, CD22, SERHL, POGK,
GSTZ1, SCAMP2, OR8G2P, PLEKHG3, NHLRC3, ADORA3, PIGO, TMC6, MATN1-AS1, ASPA, LAX1, SOX10, THTPA, KRTAP12-2, GPRC5B, PMPCA, SH3GL3, TTYH2, TP53I13, ZNF574, CRSP8P, SLC29A3, TMEM235, SUN2, ZFPL1,
GOLGA7, GLIS3-AS1, FHL3, ALPL, LOC100131170, RRP8, LINC00663, MFSD6L, TTC23, KIF1C, CYBC1, SPECC1, COL20A1, HBE1, NECTIN1, NUDT2, TMIGD2, PHLDB1, C1orf159, PLA2G4C, TSEN15, CLN8, NUP214, ZZZ3, MFSD12,
GUSBP3, AGPAT4-IT1, DLL1, IL1RAPL1, SH3GLB2, FAM50A, URM1, RRP1, MYO9B, TRAPPC6A, HCG22, CINP, PAF1, SMIM24, SKIC2, GRM3, HSD17B3, FRMD5, LINC00847, BCKDK, INPP1, P2RX6P, NEK3, GUSBP11, MYADML2,
CTSV, PRH2, PICK1, OIP5, LOC645195, HCAR3, PRR22, LRIG3, AP2S1, SCAMP3, MAP3K11, P2RY6, PDE1C, MRC2, MRPS18B, MYRF, PRTN3, OR4X2, ZNF609, GALNT6, SYNGR2, CDHR2, MON1A, CACNA1F, G6PC1,
PSME3IP1, RNF214, FAHD2A, LGI4, KIAA0930, ZBED3, AMELY, SLC52A1, SMPD1, APLP1, AHSA2P, PSRC1, OR5C1, MPL, RILPL1, CYB561D2, MXI1, EXD3, FAM238C, TEX46, PCCB, ARRDC2, TNFRSF18, ADAMTSL3, RALY,
TFEB, PTP4A2, GPR37, DMRTA2, ARMC5, PTGER1, TCL1B, RBPJP6, NINJ2, DALRD3, KLHL29, IKBKG, OR6V1, GPAA1, WDR24, OR52K2, DDRGK1, PIK3C2B, TNP2, PPRC1, HGS, PHACTR3, CR1, OCEL1, HPN,
MYL5, ABHD17B, VRK2, SAP30, OPN1LW, GIPC1, LINC01554, TLR7, POMT2, FAM3A, GP9, C12orf76, KLHL31, MAP7D1, PLA2G6, LOC407835, AMER2, OR1E2, FBXO48, NIT1, MCRIP1, UBA1, PRDM6, COL16A1, ADAMTS1,
ZNF414, MVB12A, PLAAT3, BTBD16, HARBI1, PROSER3, SBF1, CARHSP1, ARHGAP30, L3MBTL4, OSGIN1, KYAT1, TEDC1, C19orf73, NFKBIB, HOXA11, RNH1, FLRT1, CUEDC1, ZC3H3, ATP13A1, CLDN20, HNRNPR, PGAP2, TSC22D4,
HBM, BCKDHA, HDDC3, LOC100287015, MCOLN1, OR5T2, NADSYN1, GUSBP2, YBEY, CDH19, USP40, COPE, PTK2, SH3TC2, PGD, CCR1, POMGNT1, CFL1P1, DPPA5, MMAB, CLEC17A, TRPC4AP, FCAMR, AKR1A1, CAPNS1,
ROBO3, PLEKHH1, LDB3, TMC8, RYBP, GPS1, RFC1, PAOX, CD244, SMUG1, TRMT1, AIMP2, UBIAD1, DSCR4, HOXD11, COMMD4, PTAFR, LINC00482, ST6GAL1, POLR2G, HOXC12, SERTAD2, PARP4, KIFC1, FBF1,
PRKCQ-AS1, MND1, TRMT13, OR6C2, LOC338667, OXLD1, PHLDB3, SLCO1A2, AMDHD2, TAX1BP3, KATNIP, TK1, H4C12, PXK, PFKL, GCDH, TRAF4, SCAMP1-AS1, FXYD4, GLDN, DVL3, SLC34A1, BLID, FASTKD4, TRAF1,
PIGT, LZTS2, POLRMT, ATP6V1E2, PLPPR1, RUVBL2, RNASEH2B, CORO7, LY6G6C, TMEM18, ADIPOR2, RSPO1, FFAR3, OMG, GPR137, SLED1, UNC5C, HAPLN3, ARHGAP39, H1-6, TAPT1-AS1, DBNDD2, BMI1, RHOU, MRPL38,
MAP4K5, CTSH, KLRC2, IFNA16, GPS2, RAB32, HAMP, PREX1, TBCB, NUDT1, SPPL2A, PEX14, CFAP144P1, CAPN13, DMAP1, ETFB, GMPPB, GGNBP1, PEX11G, IGFL2, MGMT, USP30, GTPBP6, CCL3, MAPKAPK5,
MKRN3, ISG20, GPN2, CYP4F2, TTYH1, SLC25A45, CYB5D2, CCR3, RUNX3, PLXNB1, KY, HPS6, GCLC, ATP1A1-AS1, NBAS, LDLRAD4, DUSP22, DNAH1, CLCN7, GCA, GPR62, LOC100288570, SAP30BP, JAM3, KIAA2013,
KIF22, CYB5R2, ASXL1, SLC39A5, SCARA5, KLHL4, ARSA, EIF1AD, EPN2, FECH, TMSB4Y, CNP, ASMTL, PPP2R3C, RNF26, CCDC9, GPIHBP1, AGAP1, THAP3, LOC148430, RBM42, CIB1, ADORA2A-AS1, CTU1, RNPEPL1,
COG8, TMTC2, EIF2B2, SLAMF1, ATG4C, MTX1, PGK2, UTY, CDC42EP2, ZSCAN10, XPO6, CLN6, CCL3L1, SREBF1, NACC1, UMODL1-AS1, TRAPPC1, CTSE, LOC390282, LOC729458, FBXO24, COL9A3, MAN2A1, SH3TC1, EIF1P3,
CBR1, CDC42EP1, LOC441601, GATAD1, TSR1, LOC100132356, LOC441454, TIMM29, ZNF691, ZDHHC4, TRIM2, ANP32BP1, PSME4, ZNF557, ANKRD13B, FUT8, PKD1L2, FIS1, SLC35D2, LOC100130987, SNX17, MYO6, RELB, SMIM1, PHLPP1,
GAS1, BSG, NASP, DPH2, ZC3H12D, CDH26, RGCC, REEP4, TREM2, CHMP6, TRIM59, PLCXD1, SHB, ZFP64, ARSI, INTS7, PCDH9, TMPRSS5, SFSWAP, KIAA1755, MED18, TBCD, FOXRED2, ANTKMT, DPYSL2,
CD164L2, AZGP1, ABI3, SSNA1, HR, TMTC4, VWA7, TMEM125, STARD3, THPO, LOC100270746, CDC42EP5, PRSS45P, MAN2B1, PMP22, TMEM115, FOLH1, ZDHHC9, PAQR4, PDE4C, E2F1, GEMIN6, HS1BP3, IQGAP3, DBNL,
TMEM79, SLX1A, PGS1, PMF1, ARHGAP23, TIMM17B, PLEKHA1, STAG3, UAP1L1, TMEM121, AP1M2, HCLS1, HHATL, MRPL18, NOTCH1, SPPL2B, SBF1P1, IQCF3, PLLP, CPM, SLC35H1, WHRN, HNF4A, ANKRD13A, ASB2,
LHPP, FLAD1, METTL6, THEM6, PSMF1, TMED1, ACSL1, LAYN, PACSIN3, THOP1, PLPP2, RBM19, IFT80, SMA4, CX3CR1, EIF3G, ADPRS, RPS2P32, AHSG, DMRT2, MYOM2, LLGL1, PDHB, MGRN1, SHC4,
USP20, FBXO40, ALYREF, ERF, FAAH, TMEM52, MED27, RNASEH2C, CUTALP, ALDH16A1, GALK1, OSR1, SPIB, FZD5, SLC44A1, SLC6A19, RTCB, SLC11A1, SLC67A1, SPG7, PLXNB3, CPA3, PRAP1, TMEM186, TOMM6,
FTH1P20, PDE8A, DBH, NUDCD2, WAS, ROGDI, SETD9, TMEM42, PCBP1-AS1, HHIP, TNFRSF14, PRADC1, LPAR5, KIF6, MSH5, DOCK5, C1QA, LCN15, CTSL, EBLN2, STARD9, TOMM20P4, DOHH, KREMEN2, CSTPP1,
H2AC19, CD9, ERBB3, NTHL1, MYO1F, LOC100129478, RMND5B, TRIM56, ELOVL1, LOC644172, RNF31, CLMN, CNN2, RPS2, ITGA2, ANKRD22, FOXM1, ZSWIM7, EHBP1L1, RAPGEF5, FOLH1B, RNF32-DT, LMF2, ATAD3A, HEXA,
FLJ22184

Low expression (842):
REV3L, CCDC126, ALDH18A1, MGARP, BEND7, ANTXR1, LRRC37A3, USP8, GPN1, TIGD7, SLC22A4, TOP1P2, CDC37L1, GON7, SNX25, HLTF, DENND1B, SLC24A5, MIR4453HG, DRC3, GNRH1, PANK1, ACLY, DNTTIP2, ALKBH5,
DDR2, HSPA4L, BMPR1A, PBDC1, PHC1, NKAPL, OSTC, SNHG14, JHY, IQGAP2, PCDHGA1, CEPT1, LOC729887, NAP1L6P, AZI2, GSR, PIK3CB, METTL15, MPZL1, STRA13, AIRIM, DNAAF5, GPR85, EIF4E, CAAP1,
NEXN, RPS6KA6, ZNF41, GPR19, SLC25A30, NEK1, PIK3CA, DENND2C, QRICH2, SLC10A5, TIMCC, OVCH1, FAM199X, CLEC1A, CCDC89, TRIM69, DNAJC28, TCAIM, MCU, SEC24B, IL15, LXN, DNASE1, ZNF442, RSPH4A,
BAG2, INHBA, ATAD1, BCL9, USP10, TXNRD1, DDC, OR13C2, TNRC6A, HEY1, TRIM61, ZDHHC15, ZNF280B, TRABD2B, LARP4, NUDT21, TDRD5, CCDC88C, PRKAG2, HBS1L, FLT1, ABCC1, DRC12, VAMP5, PTPN20,
VASH2, HERC3, ABHD10, HCG4, SERAC1, ERICH2, MLLT3, ERO1B, ZBED10P, PGAP1, PDXDC1, NEDD4, ACBD3, ERC1, RNF180, RNF19B, CNOT12, GPR84, RCC1, ADIPOR1, SNAPC3, TFAM, NUCB2, DNAH9, GPX8,
MKNK2, TOP1P1, RNF20, PATJ, PSMA3, CSNK1A1, BCO2, NAA50, ADAMTS18, NANP, PCNX4, C15orf40, C5orf22, NPEPPS, UNG, SGPP2, FABP1, TDRP, THAP1, ZNF441, HEATR5B, INTS12, DNAJC13, UPF2, ARHGAP11B,
ACVR1, CCT8, VSIG10, CT45A1, PLIN1, CXCL1, LRPPRC, HDDC2, MTFR1L, MPZL3, POTED, STEEP1, ZNF157, MASP2, ZNF510, PDIA6, SACM1L, GJB2, MAP2K3, RHPN2, S100A9, CENPK, MPC2, HEXA-AS1, ASPN,
EDEM3, CDKL4, CCDC73, NOD1, NOB1, C6orf141, NSMCE3, ARID4A, ZNF880, YTHDF3, RALGPS2, MTND4P12, SNX12, EIF3H, ZAR1, TAF1B, TUBB1, CT45A6, CA3, HNRNPKP3, TTK, RPP38-DT, CAPN7, LOC100130811, SUPT16H,
KLHL15, TTC1, CCNC, MAGEC3, LOC732272, SPINK8, BLTP3A, TRDN, CHCHD3, IDH3A, LOC728024, LOC256374, HNRNPK, ZFP3, PYGO1, ABHD3, MGC45800, KCNJ1, CCDC18, MRPL50, NEUROG2, ZBTB33, EEF1E1, CD59, HFM1,
APLP2, CYP4Z2P, LRRC3, DTNA, GSTM2P1, CYSLTR2, BHMT2, AK8, CCNT2, NEBL, CCDC66, FUT2, DERL1, PLEKHA8, SLC31A1, SGCZ, BCL2A1, C19orf44, SLMAP, LOX, NOLC1, ARHGAP31, PCDH18, RIMKLB, PPIL1,
TRPC6, GTF2B, ANGPT2, KLHL34, SLC35B4, SLC22A3, TMSB15A, MASTL, RSBN1, ACP1, FAM13B, PCMTD1, UGDH, SDC2, SENP8, SPOCK2, LOC389831, PCDHB5, ZCCHC7, KBTBD3, ERP44, MACROD2, LRRC49, SCP2, AVP,
RPGR, IPO8, LGR4, SPAG1, PCTP, VEGFC, BPGM, OSBP, SLC22A5, CSDC2, LACTB, LAPTM4A, M6PR, SRARP, ZNF221, TMEM167B, BMS1, NXN, EPHA1, TAF2, ZNF257, ACADM, ZNF518B, SPRY3, TMEM35A,
JAK1, RUBCNL, UBFD1, NCBP1, SUMO1, MTRES1, IFT56, LHFPL6, EIF4G2, RABL3, CA12, TPPP2, LINC01249, ARFGEF1, SLC12A1, MNMIP1, DARS2, LEPR, ZNF491, CFI, ZMYM4, MCC, INTS5, NLGN4X, HEBP2,
CFAP47, HSPB9, IFNAR2, CCDC170, SANBR, ACSF2, XPR1, CHST11, GCNT2, ZNF69, MAPDA, AKR1C4, CAPRIN2, OR2M4, AUTS2, HECTD1, HIBADH, CDRT4, OSTCP2, MYCBP, NT5C2, AIM2, GSTM1, AMACR, ZNF438,
CKAP2, AEN, ZNF749, AKR1C1, RUNDC3B, FAM91A1, FBXO21, EIF4EBP2, SGMS2, ESYT2, MATCAP2, TRMT11, HIC1, PDE10A, ATP5F1C, NPR2, CCNJL, KLHL11, PAPOLG, RAB3GAP2, SNX16, MTOR, DCDC1, HS6ST2, EPHA7,
AGRP, TBC1D4, EIF2AK3, HNRNPL, ANP32E, EHBP1, DNAJC9, ARK2N, RSU1, PIAS2, KIF25, HLCS, SOST, TSFM, GEMIN5, SLC44A3, SEC62, TRAIP, LRRC46, SELENOT, ONECUT3, BIRC2, OR52E8, COX7A2L, SLC2A3,
GDAP2, ZKSCAN3, KL, FAM182A, XPO1, ACADSB, SLC16A6, LOC100131471, MCF2L-AS1, EFHB, HCG4B, SLC25A40, GATAD2A, PPP6R3, ZNF280A, NALF2, GLO1, BTG1, TSPAN12, RUFY3, THEM4, MTMR11, B4GALT6, CEACAM22P, C16orf78,
SDCBP, AOC3, PTPN12, RIOK1, DLX3, SBSN, LINC00552, ERCC8, MAMLD1, MTM1, SPMIP4, IDH1, LOC100131510, KRT19, ZNF273, RAB39A, PMS2P5, KLHL1, ASAH1, CLVS1, GXYLT1, NARS2, CCDC81, GNAS, THSD7A,
CATSPERT, FZD6, MGST2, JRKL, LDHB, MATR3, ZNF516, LOC642929, PHACTR2, FYTTD1, HACD3, SRSF9, MRPL44, SFXN1, FRMD3, BRD2, CALR, FAF2, CHIC1, BTN3A1, CRTAM, DHX57, ZCCHC9, DNAH10, IPO7,
GRAP, TRAM1, TMEM69, ME2, GALNTL6, EPB41L5, HCCS, KCNRG, TFPI, TBC1D9, PDHX, SDHCP2, ITGA4, RNFT1, DSTYK, ARL6IP1, NFKBID, ACO1, TTTY3B, ADCYAP1R1, KLHL41, BEND6, SIKE1, CFAP96, WDFY3-AS2,
ZNF284, CS, EOGT, ACSL5, LRRN4CL, CPE, VAMP4, PM20D2, NFRKB, SNRPF, TRIB1, SLC25A16, HMGB4, TMTC3, PLRG1, MAGEB1, C3orf52, CFAP299, XPOT, ZNF772, HCN4, YTHDF1, ELOVL4, ZNF366, CTHRC1,
HPS3, DMGDH, NIPSNAP3B, TEKT3, PHTF1, SEPTIN6, ADAR, AKAP12, VEGFA, WBP4, ECHDC2, RGS8, KRABD1, ARMCX1, ARFGAP2, IER2, HYDIN, SNX13, MICAL2, SNX2, TDH, CCDC169, LOC100132249, GPR27, SCAMP1,
HSDL1, JAK2, PRKG1, TAF4B, ZNF45, TTLL10, ZNF165, LRRC36, NOTCH3, ADGRL4, RUMY4, CMPK1, TSPAN2, NOD2, CFAP91, ENPP3, AQP4-AS1, CCPG1, PIK3R3, MRPS35, AQR, CENPO, PRPS1L1, SLC6A15, RPAP3,
USP29, PSMC5, FKBP14, PAX8-AS1, TMEM263, IQSEC3P3, PDPR, ITSN1, VAV3, ZC2HC1C, ATXN7, ORMDL3, LOC341378, PTCD2, ANKRD52, SEC23A, SLC22A6, GPR45, USP53, KCNJ13, RPRD2, GMDS, TSC22D2, HCG27, BRCC3,
ZNF732, B3GALT5-AS1, CBL, NXF2, ATP1B3, TEX2, HYCC2, CPN2, CD151, SHOC2, VPS50, SLC16A6P1, UBE2Q2, ASAH2, SLC2A3P1, STPG4, PLAA, CERK, SV2C, ALDH3A2, NDUFA5, ARIH1, IREB2, PSMA3-AS1, ZNF804A,
CFHR3, ZNF623, NBN, FEM1C, SPSB2, NINL, TMEM45B, GABPB1, CEP170, F11R, NFIL3, CASP14, SYNE2, RALGAPB, QSOX2, CNNM2, TMEM131L, CA8, MRPL35, HRC, KLHL13, NOM1, EOMES, NOX5, PPP1CC,
LINC00632, RBAK, ESCO1, ZFP28, VAX2, FOCAD, COIL, UPP1, TCEAL1, ARHGAP27, PECR, FANCM, ZNF674, RAB23, GCLM, HORMAD2, GPR39, FBXO15, AKNA, PPTC7, POGLUT1, RWDD3, AFG3L2, TFDP2, CHMP5,
TUB, DNAI2, SMIM3, PROCR, TOR1B, ATF6, ANKRD17, SLC19A2, LOC157562, IGF1R, ABAT, ARHGAP12, LINC02249, IQUB, C7orf25, FAM215A, PSD2, NRG1, CDH2, GGH, TBP, ADCY9, RPEL1, EIF2S3, EAF1,
EEF2K, LINC00937, CYP4F11, MALT1, DFFA, TKT, CISH, MAPKAP1, SCRN1, CEP43, CASP3, SEC23IP, NDUFAF7, ISCA1, PAPOLB, SPRY2, TNFSF4, SMARCA1, UNC119B, UBR5, ATPSCKMT, LIG4, CACHD1, PUS10, DDX10P2,
ZNF423, SLAIN2, MID2, HSFY1, USP33, FGF7P6, IGSF5, AS3MT, PNPO, EPDR1, FKBP2, TMOD3, ZSCAN23, VEPH1, KRTAP5-2, TM4SF18, EID3, NFXL1, ANKRD20A7P, SEMA3G, PPM1E, NAPRT, EPCAM, CISD2, PARG,
PPIP5K2, LOC100133211, LOC100128174, POLR3G, SNTB1, DCAF1, PWAR5, PRDM5, NAGA, CHORDC1, UBE3C, LPCAT1, ACP6, CHEK1, DYRK3, CCDC102A, GOLPH3L, HAUS1, TFDP1, IRAK1BP1, LOC100289026, FBH1, TMEM88, DRICH1, TARP,
ELP3, LRRC8A, SAAL1, SMAD6, TRIM67, GEN1, TMEM267, SNCAIP, TMPRSS3, PPHLN1, SLC25A12, GOLGA8EP, NEIL2, EIF3M, PLG, LIN7C, USP44, CD2AP, WEE2-AS1, LRRC52, AGK, OGDHL, TIMM21, PSMD5, DDI2,
ERCC6L2-AS1, POLR2K, KDM1B, MTERF2, NRG2, TBC1D30, RPL6, SNIP1, EFHC1, OCRL, RAP2C, THSD1, CCNT1, NONO, MTMR4, SAMTOR, CNTFR, TBX3, EML5, ANKRD20A12P, ZBTB2, PCDHGB6, DLX5, CMYA5, LOC81691,
FBXL21P, APOOL, ANAPC1, SLC3A1, TOR1AIP2, GGPS1, OXSR1, TSKS, ADCY3, POTEI, ZNF875, E2F5, MAP3K1, PTPRB, HYLS1, RANBP6, FLJ37201
